Organism: Homo sapiens
Source: RegNetwork

Targets (44):
DLX5, YWHAH, PSMB9, AHR, NR4A1, CARM1, EP300, AR, CCND3, CDK4, SLC30A9, PRMT1, CCNT1, KIF5B, CTNNB1, CREBBP, HIF1A, ACTN2, SUMO1, KIF5A, RORA, HNF4A, ESRRB, SRCAP, DLX2,
SMARCE1, THRB, NKX2-1, GMEB1, MEF2C, JUN, NR3C1, ARNT, VDR, KIF5C, DDX5, PIAS3, PPFIA1, ANKRD11, OPN1LW, PPARG, DDX17, ESR1, RXRA

Regulator: NCOA2 (nuclear receptor coactivator 2)
